# alveolar process

Organism: Mus musculus
Source: Alliance of Genome Resources curated wild-type expression
Aspect: anatomical structure

Genes expressed here (28):
- Dipk2a (divergent protein kinase domain 2A): (TS28, RNA in situ) PMID:19587158
- Irf6 (interferon regulatory factor 6): (TS26, immunohistochemistry) PMID:30684382
- Homer3 (homer scaffolding protein 3): (TS28, immunohistochemistry) PMID:32070057; (TS27, immunohistochemistry) PMID:32070057
- Omd (osteomodulin): (TS27, immunohistochemistry) PMID:22355375; (TS28, immunohistochemistry) PMID:22355375
- Postn (periostin, osteoblast specific factor): (TS28, immunohistochemistry) PMID:15386274
- Zfp354c (zinc finger protein 354C): (TS28, immunohistochemistry) PMID:12070276
- Mtnr1b (melatonin receptor 1B): (TS28, immunohistochemistry) PMID:27494172; (TS27, immunohistochemistry) PMID:27494172
- Dspp (dentin sialophosphoprotein): (TS28, immunohistochemistry) PMID:19001636; (TS27, immunohistochemistry) PMID:19001636
- Sema3a (sema domain, immunoglobulin domain (Ig), short basic domain, secreted, (semaphorin) 3A): (TS27, RNA in situ) PMID:21793640; (TS28, RNA in situ) PMID:21793640
- Col14a1 (collagen, type XIV, alpha 1): (TS28, immunohistochemistry) PMID:28824450; (TS26, immunohistochemistry) PMID:28824450; 1 more
- Eif3i (eukaryotic translation initiation factor 3, subunit I): (TS27, immunohistochemistry) PMID:22260994; (TS28, immunohistochemistry) PMID:22260994
- Ibsp (integrin binding sialoprotein): (TS28, RNA in situ) PMID:19587158
- Map1lc3a (microtubule-associated protein 1 light chain 3 alpha): (TS28, immunohistochemistry) PMID:23052835
- Sp7 (Sp7 transcription factor 7): (TS28, RNA in situ) PMID:19783797
- Hspa5 (heat shock protein family A (Hsp70) member 5): (TS27, immunohistochemistry) PMID:22527697; (TS28, immunohistochemistry) PMID:22527697
- Homer1 (homer scaffolding protein 1): (TS28, immunohistochemistry) PMID:32070057; (TS27, immunohistochemistry) PMID:32070057
- Dcn (decorin): (TS28, immunohistochemistry) PMID:28824450; (TS28, immunohistochemistry) PMID:22355375; 3 more
- Bgn (biglycan): (TS27, immunohistochemistry) PMID:28824450; (TS26, immunohistochemistry) PMID:28824450; 2 more
- Runx2 (runt related transcription factor 2): (TS27, RNA in situ) PMID:22300525; (TS28, RNA in situ) PMID:19783797
- Fancc (Fanconi anemia, complementation group C): (TS27, RNA in situ) PMID:8789444
- Mtnr1a (melatonin receptor 1A): (TS28, immunohistochemistry) PMID:27494172; (TS27, immunohistochemistry) PMID:27494172
- Sparc (secreted acidic cysteine rich glycoprotein): (TS27, RNA in situ) PMID:2440898
- Fhl2 (four and a half LIM domains 2): (TS28, immunohistochemistry) PMID:22461197
- Col12a1 (collagen, type XII, alpha 1): (TS27, immunohistochemistry) PMID:28824450; (TS28, immunohistochemistry) PMID:28824450; 1 more
- Amelx (amelogenin, X-linked): (TS28, immunohistochemistry) PMID:27494172; (TS27, immunohistochemistry) PMID:27494172
- Fmod (fibromodulin): (TS27, immunohistochemistry) PMID:28824450; (TS27, immunohistochemistry) PMID:22355375; 3 more
- Homer2 (homer scaffolding protein 2): (TS28, immunohistochemistry) PMID:32070057; (TS27, immunohistochemistry) PMID:32070057
- Dmp1 (dentin matrix protein 1): (TS26, immunohistochemistry) PMID:19001636; (TS28, immunohistochemistry) PMID:19001636; 1 more

Further genes annotated to more specific terms (7):
- Klf10 (Kruppel-like transcription factor 10)
- Tnfsf11 (tumor necrosis factor (ligand) superfamily, member 11)
- Alpl (alkaline phosphatase, liver/bone/kidney)
- Phospho1 (phosphatase, orphan 1)
- Piezo1 (piezo-type mechanosensitive ion channel component 1)
- Cmklr1 (chemerin chemokine-like receptor 1)
- Piezo2 (piezo-type mechanosensitive ion channel component 2)

Identifier: EMAPA:35118
Parent terms: part of jaw
Child terms with annotated genes: mandible alveolar process (6); maxilla alveolar process (1); dental alveolus (5)
